GO term: immune complex clearance by erythrocytes
Species: Homo sapiens
Database: Gene Ontology annotations
Description: The process of immune complex clearance by erythrocytes. The process often starts with binding of complement receptor 1 (CR1) on the surface of erythrocytes to a complement coated immune complex. The complex bound to erythrocyte CR1 is then transported to the liver or spleen where it is presented to phagocytes. The process ends when the complex is removed from CR1, allowing the erythrocyte to return to general circulation.
Identifier: GO:0002435
Synonyms: immune complex clearance by RBCs; immune complex clearance by red blood cells
Parent terms: is a immune complex clearance
Aspect: biological process
Evidence codes: IDA direct assay

Genes annotated directly (1):
- CR1 (complement C3b/C4b receptor 1 (Knops blood group)): involved in, IDA PMID:24022490
